Phenotype: cell proliferation involved in heart valve development
Species: Danio rerio
Database: ZFIN single-gene phenotypes, by affected structure or process
Description: Any cell proliferation that is involved in heart valve development.
Identifier: GO:2000793
Synonyms: cell proliferation of cardiac valve development; cell proliferation of heart valve development
Parent terms: is a cell population proliferation; part of heart valve development
Aspect: biological process

Genes whose perturbation gives this phenotype (1):
- prss23 (serine protease 23): (disrupted) s843Tg + MO1-prss23 ZDB-PUB-121210-1
